Organism: Homo sapiens
Source: miEAA, miRTarBase mature

microRNAs (19):
- hsa-miR-125b-5p
- hsa-miR-6817-3p
- hsa-miR-16-5p
- hsa-let-7a-5p
- hsa-miR-181b-5p
- hsa-miR-7110-3p
- hsa-miR-6873-3p
- hsa-miR-196b-5p
- hsa-miR-5680
- hsa-miR-151a-5p
- hsa-miR-216b-5p
- hsa-miR-151b
- hsa-miR-4784
- hsa-miR-193b-3p
- hsa-miR-7-5p
- hsa-miR-6716-5p
- hsa-miR-671-5p
- hsa-miR-539-5p
- hsa-miR-3150b-3p

microRNA set: MEPCE
